Organism: Mus musculus
Source: Enrichr library MGI Mammalian Phenotype 2017
Set type: genes associated with a phenotype

Genes (31):
- Add2 (adducin 2)
- Agpat1 (1-acylglycerol-3-phosphate O-acyltransferase 1)
- Ap4e1 (adaptor-related protein complex AP-4, epsilon 1)
- Asxl1 (ASXL transcriptional regulator 1)
- Atp8a1 (ATPase phospholipid transporting 8A1)
- Cdk6 (cyclin dependent kinase 6)
- Cops4 (COP9 signalosome subunit 4)
- Crlf3 (cytokine receptor-like factor 3)
- Ahrr (aryl-hydrocarbon receptor repressor)
- Diaph3 (diaphanous related formin 3)
- Epb41 (erythrocyte membrane protein band 4.1)
- Gpnmb (glycoprotein (transmembrane) nmb)
- Hbb (hemoglobin beta chain complex)
- Hint1 (histidine triad nucleotide binding protein 1)
- Hsf2bp (heat shock transcription factor 2 binding protein)
- Kif1b (kinesin family member 1B)
- Kit (Kit proto-oncogene receptor tyrosine kinase)
- Kitl (kit ligand)
- Mysm1 (myb-like, SWIRM and MPN domains 1)
- Rad18 (RAD18 E3 ubiquitin protein ligase)
- Rprd1b (regulation of nuclear pre-mRNA domain containing 1B)
- Sirt6 (sirtuin 6)
- Skida1 (SKI/DACH domain containing 1)
- Slc38a10 (solute carrier family 38, member 10)
- Sox13 (SRY (sex determining region Y)-box 13)
- Add1 (adducin 1)
- Tmem94 (transmembrane protein 94)
- Ulk1 (unc-51 like kinase 1)
- Washc5 (WASH complex subunit 5)
- Xk (X-linked Kx blood group antigen, Kell and VPS13A binding protein)
- Zfp536 (zinc finger protein 536)

Gene list: MP:0005641 increased mean corpuscular hemoglobin concentration
